# 16081686-SuppTable4

Organism: Homo sapiens
Source: Harmonizome dataset GeneSigDB Published Gene Signatures
Set type: PubMedID
Association: gene-PubMedID associations by PubMedID of publication reporting gene signature
Measurement: association by data aggregation

Genes (661):
NUP210, UBA1, SSR1, IFT81, ST6GALNAC5, RPL32, RMI1, PNP, CAND1, GPSM2, RRM2, ATAD1, BZW2, SNW1, DHFR, KCNMB3, PPP2R2A, RPL37A, ULBP2, RRM1, RHEB, TFAM, RPAIN, HDAC1, CCN1,
EXOC5, PPP1CA, SNX10, RAB30, TACC3, TGFB1, CENPE, SAFB, AP1G2, DNA2, RPP30, CBFB, MKI67, RPS29, PPM1D, PGD, PLA2G2E, RPS2, BRI3, LILRA4, RIOK2, MELK, FGF22, KEAP1, AKT1,
LDHA, TDG, MTFR2, BUB3, ACP1, NCF2, EIF4E, CBX5, ABT1, RAD23B, MNAT1, HMGA1, MAPKAPK2, CCT3, NSMF, DAD1, CYCS, CCNH, COPS4, IGBP1, SMARCC2, SENP3, TRAP1, FETUB, UBE2S,
RNF40, CDK2, HERC4, DDB1, ATP6V0B, CD164, ARPC2, MLF2, YWHAZ, SDHB, TOR1A, IGFALS, BRCC3, RPS18, CCNC, FBL, ADARB1, PDHB, CSNK2A1, AURKB, PBRM1, RALY, RPA3, TPT1, RBPMS,
CDC16, MSH6, ARHGAP11A, PRR11, SPATS2L, CLK3, HRAS, UGP2, CNOT10, ZDHHC5, NHP2, ETNK1, C1QBP, NAA50, MIF, RACK1, GNB3, DUT, ZNF787, GPI, DGUOK, NOMO1, PPP4C, RBM8A, CDK7,
MARCHF7, EIF3H, RHOA, CDT1, GNL2, CDK1, CSE1L, PSME1, DNAJC7, RAD54L, RPS3A, MAZ, CTH, DECR1, RPS25, PARP1, IK, UBE3C, PPIB, EIF3B, ILF3, EXO1, PES1, FEZ1, RAB6A,
RBL1, UHRF1, PIF1, RFC4, NR3C1, ATP5MG, KDM1A, SNRPA, PFDN5, ACTB, GLRX3, CHAF1A, MYO9B, CAD, DPF2, RPL5, CCNE1, CASP3, EIF3E, MTMR2, AKAP10, UQCRC2, MAP3K7, NMRK2, TMEM109,
GSS, SF3B4, KLHL14, RABIF, IL37, CKS2, LBR, JPT1, PPP6C, USP22, CTNNA3, PTBP1, TNRC6A, TTI1, CCDC14, HPRT1, RBM4B, NADK, ODC1, CXCL2, CDC7, BRCA1, TTC5, TOP3A, E2F4,
ELAC1, NRAS, NPM3, RBBP4, DNAI1, NAA15, MRPL43, ST13, CRK, MRPS10, RPS12, SNED1, MCM7, ATF4, PAICS, KDELR1, XRCC5, HMBS, TTK, PPP2CB, CDC20, ERCC1, BZW1, TUBG1, THOP1,
CTR9, EI24, HDAC2, ACO2, MRPL11, DBNL, ELOB, PRMT1, ATP5F1B, HMGB2, VPS39, CYB5B, BAZ1B, FUBP1, EEF1D, CSNK1A1, SOCS1, MDH1, PLK4, PHF19, SHMT2, EIF2S2, UQCRC1, TRAF2, NDUFB7,
APEX1, RPA1, NUP50, TMEM41B, UBN1, DNMT1, NEK2, DAPP1, ELK1, PCOLCE2, CENPF, TAF1D, DCK, ING1, CHEK1, STK24, DCLRE1C, ACTG1, PTPN9, HCFC1, WASHC4, ME2, NEIL3, RPS21, RPL13,
RPL22, MTHFD1, PPAT, CS, USP9X, SULT1B1, SRP14, VCX, ASPM, PDXP, CKAP2, BAG1, NPTN, HMMR, POLA2, TRAPPC3, E2F3, SIN3A, CDKN3, CCNB1, PPP1CC, PPP5C, PDS5A, SFPQ, ZNF658,
OPA1, ERCC3, CALM1, EIF4G2, DMXL1, CANX, PSMF1, RCC1, TUBA4A, SP3, TOR1B, AURKA, EEF1B2, TXN, RANGRF, RPAP1, VPS35, RAB1B, RAB11A, EP300, RPL11, ACTL6A, EIF1AX, GOT1, SPINK4,
MLH1, TCERG1, LSM6, EWSR1, CHUK, YY1, RFXAP, MAD2L1, XPO1, CALR, TMEM121B, PRPF31, LRRC47, E2F1, NCAPH, CLINT1, OR2W1, GART, XDH, RPLP1, ADSL, RFC3, WDR5, PPP2R5D, BCAS2,
NCAPG2, EGFL6, BUB1, HSP90AA1, VBP1, TINAG, MCM2, DTL, BNIP1, COPE, SZRD1, GSPT1, FH, PSMB4, NTHL1, EIF3K, SEMA3B, ATIC, GSK3A, MRPL19, APRT, ZNF22, TRIM26, PPP2R1A, COXFA4,
BIRC5, MYBL2, EPRS1, TSC2, PAK2, PCNA, PTPN22, KPNB1, MAD2L1BP, KIF23, UQCRB, RPS6, DLL1, FTSJ1, CKS1B, PRPF4, NEMP1, DAP3, RPSA, PPP2R3B, TOP1, COG5, CWC15, TNK2, PPM1G,
PSMA7, CCDC86, SUMO1, YWHAQ, RPLP2, HDGF, NSD2, BUD31, BAZ2B, HDAC3, UPP1, CGGBP1, ASF1A, UROS, TIMM44, RUVBL2, LMNB1, FASTKD4, TOP2A, GARS1, PRKAR1A, GTF3C5, RAP1B, RBX1, SKP1,
PKN1, SMN1, SSR3, IKZF1, ANP32A, LAMTOR1, HADHB, AKT2, CAT, NOP2, TK1, ANKRD17, PRELID1, ABHD12, STK39, TUFM, DPM2, FADD, CDK4, PAIP2, LMBRD1, ERG28, PRDX4, PGAP2, AUP1,
BRD4, COQ2, POLD2, USP1, NME1, NTMT1, PPP2CA, HMGN1, PDCD10, SRPK1, HMGN2, GLS, FEN1, PDCD2, PAX3, WSB1, MTA1, RYK, ELMO1, C11orf21, GNL3, PRP4K, EIF5, SLC6A16, NUP153,
NOLC1, GLO1, RPS6KA6, LTAP1, YIF1B, PA2G4, ADSS2, RNF115, PPIL3, SSBP1, OTUB1, PARG, ATP2C1, MCM5, NOA1, ASTE1, SRP72, GPKOW, TMEM14A, MRPS28, NFKB1, DENR, FGF11, OXSR1, CSTF3,
MCM4, NCAPH2, BAG6, CSNK1G2, CDC37, RPLP0, RAD23A, TOR2A, NXPH1, TSG101, NDUFV2, HAUS6, MATR3, CLPP, IL17RA, MTREX, IL10RB, SCYL1, DDX1, IMPDH2, RPE, AKAP1, RAD1, RPL37, RPS20,
CENPA, ACY1, DTYMK, GPHRB, CDC25C, SSR4, SEPTIN1, TBL2, ILF2, HNRNPC, DVL2, XRCC6, CEP55, CDK9, AIMP1, FAF1, ATG12, RPS5, RPL21, TUBA1B, DCXR, F2RL2, AIFM1, RPL8, GAPDH,
PGAM1, NDUFA8, HJURP, HSPBAP1, RAN, ARRDC2, ARHGAP19, BNIP2, G2E3, OSGIN1, IL17C, ATE1, BRPF3, EXOSC5, POLE3, GMPS, HSPA5, ADD3, TM7SF3, SET, TEKT2, FAM216A, DDT, ACTR2, STAU2,
NOL11, PBK, EIF2B1, AK2, SS18L2, NDUFC2, FAR1, HCLS1, LRR1, ERCC2, GOT2, RPS9, NARF, PKMYT1, GHITM, EIF4G1, CHID1, PLK1, PHB2, NELFE, YTHDC2, RPL27, ENO1, RAD21, CEBPZ,
SNRPG, KHSRP, SRP9, UNG, RPS16, ANGPTL3, DMAC2L, RAG1, CCNA2, CDC123, RALGDS, CXCL5, PRKAB1, CAB39, MRPS22, TPI1, SRSF7, CPNE7, RBM15B, PRKDC, PRPS1, SOSTDC1, GON4L, SLC25A3, HADH,
DR1, HINT1, RPS4X, CETN3, LSM2, COPS5, ATP5PF, HSPB7, PRPF19, BTK, NPM1, MAT2A, GTF3C2, SLC25A5, YWHAE, POLR3E, POLR1C, AARS1, PRKCSH, PSME3, CSNK2B, CNNM3, RPL10, ECHDC1, COASY,
ZNF544, KIF11, CMPK1, DARS1, TMEM98, GNAI3, MLH3, WEE1, CTPS1, DESI1, POLR2B

Study: PMID:16081686
Link: http://genesigdb.org/genesigdb/signaturedetail.jsp?signatureId=16081686-SuppTable4
